# plasma membrane fusion (GO:0045026)

Organism: Homo sapiens
Source: miEAA, GO Annotations indirect mature

microRNAs (13):
- hsa-miR-100-5p
- hsa-miR-103a-3p
- hsa-miR-16-5p
- hsa-miR-192-5p
- hsa-miR-193b-3p
- hsa-miR-205-5p
- hsa-miR-215-5p
- hsa-miR-218-5p
- hsa-miR-26b-5p
- hsa-miR-32-5p
- hsa-miR-877-3p
- hsa-miR-92a-3p
- hsa-miR-92b-3p
